# regulation of erythrocyte differentiation

Organism: Rattus norvegicus
Source: Gene Ontology annotations
Aspect: biological process
Evidence codes: IBA biological aspect of ancestor; IEA electronic annotation; ISO sequence orthology; ISS sequence or structural similarity

Any process that modulates the frequency, rate or extent of erythrocyte differentiation.

Genes annotated directly (7):
- Cdk6 (cyclin-dependent kinase 6): involved in, IEA; ISO
- Gfi1b (growth factor independent 1B transcriptional repressor): involved in, ISO
- Hspa9 (heat shock protein family A (Hsp70) member 9): involved in, ISS; IEA; ISO
- Lyn (LYN proto-oncogene, Src family tyrosine kinase): involved in, ISS; ISO
- P4htm (prolyl 4-hydroxylase, transmembrane): acts upstream of or within, ISO | involved in, IBA
- Setd1a (SET domain containing 1A, histone lysine methyltransferase): involved in, ISO
- Spi1 (Spi-1 proto-oncogene): involved in, IEA; ISO

Genes annotated directly: acts upstream of or within, ISO (5):
Mir125a B2m Hbb-b2 Hbbl1 Hbb-bt

Further genes annotated to more specific terms (48):
- Stat4 (signal transducer and activator of transcription 4)
- Nckap1l (NCK associated protein 1 like)
- Lmo2 (LIM domain only 2)
- Prkdc (protein kinase, DNA-activated, catalytic subunit)
- Smap1 (small ArfGAP 1)
- Ets1 (ETS proto-oncogene 1, transcription factor)
- Gata2 (GATA binding protein 2)
- Foxo3 (forkhead box O3)
- Hspa1a (heat shock protein family A (Hsp70) member 1A)
- Hmgb2 (high mobility group box 2)
- Hif1a (hypoxia inducible factor 1 subunit alpha)
- Stat5b (signal transducer and activator of transcription 5B)
- Mir222 (microRNA 222)
- Rbfox2 (RNA binding fox-1 homolog 2)
- Ankrd54 (ankyrin repeat domain 54)
- Med1 (mediator complex subunit 1)
- Hspa1b (heat shock protein family A (Hsp70) member 1B)
- Mims2 (mitochondrial inner membrane scaffold 2)
- Hoxa5 (homeo box A5)
- Ldb1 (LIM domain binding 1)
- Hmgb2l2 (high mobility group box 2 like 2)
- Inpp5d (inositol polyphosphate-5-phosphatase D)
- Tal1 (TAL bHLH transcription factor 1, erythroid differentiation factor)
- Stat5a (signal transducer and activator of transcription 5A)
- Abcb10 (ATP binding cassette subfamily B member 10)
- Kat7 (lysine acetyltransferase 7)
- Zfpm1 (zinc finger protein, multitype 1)
- Acvr2a (activin A receptor type 2A)
- Mapk14 (mitogen activated protein kinase 14)
- Acvr1b (activin A receptor type 1B)
- Stat1 (signal transducer and activator of transcription 1)
- Hmgb2l1 (high mobility group box 2-like 1)
- Id2 (inhibitor of DNA binding 2)
- Ypel4 (yippee-like 4)
- Gata1 (GATA binding protein 1)
- Isg15 (ISG15 ubiquitin-like modifier)
- Klf13 (KLF transcription factor 13)
- Brd1 (bromodomain containing 1)
- Mir221 (microRNA 221)
- Mafb (MAF bZIP transcription factor B)
- Zfp36l1 (zinc finger protein 36, C3H type-like 1)
- Zfp36 (zinc finger protein 36)
- Senp1 (SUMO specific peptidase 1)
- Glul (glutamate-ammonia ligase)
- Prmt1 (protein arginine methyltransferase 1)
- Kdm1a (lysine demethylase 1A)
- Inhba (inhibin subunit beta A)
- Stat3 (signal transducer and activator of transcription 3)

Identifier: GO:0045646
Synonyms: regulation of RBC differentiation; regulation of red blood cell differentiation
Parent terms: is a regulation of myeloid cell differentiation
Regulates: regulates erythrocyte differentiation
Child terms with annotated genes: regulation of definitive erythrocyte differentiation (4); regulation of primitive erythrocyte differentiation (3); negative regulation of erythrocyte differentiation (11); positive regulation of erythrocyte differentiation (36)
